Organism: Schizosaccharomyces pombe
Source: PomBase single-locus phenotype annotations

Genes whose perturbation gives this phenotype (2):
- asp1 (inositol hexakisphosphate kinase/inositol pyrophosphate synthase): asp1-H397A (amino_acid_mutation, Not assayed or wild type, gel electrophoresis) PMID:35012333; asp1delta (deletion, gel electrophoresis) PMID:35012333; asp1-D333A (amino_acid_mutation, Not assayed or wild type, gel electrophoresis) PMID:35012333
- vtc4 (transporter chaperone complex subunit vtc4): vtc4-Y22A,K26A,K30A (amino_acid_mutation, Not assayed or wild type, gel electrophoresis) PMID:35012333

Phenotype: decreased cellular polyphosphate level
A cell phenotype observed in the vegetative growth phase of the life cycle in which the amount of polyphosphate measured in a cell (total or free) is lower than normal.
Identifier: FYPO:0008024
Parent terms: is a decreased level of substance in cell during vegetative growth
